increased nucleophagy during G0
Schizosaccharomyces pombe, PomBase single-locus phenotype annotations

A cellular process phenotype in which autophagy of the nucleus occurs to a greater extent than normal during G0 phase.

Identifier: FYPO:0006665
Synonyms: increased autophagy of nucleus during G0; increased nucleophagy during cell quiescence; increased nucleophagy during quiescence
Parent terms: is a abnormal nucleophagy

Genes whose perturbation gives this phenotype (1):
- nem1 (Nem1-Spo7 phosphatase complex catalytic subunit Nem1): nem1delta (deletion, microscopy) PMID:30116786
